KCNE2
Homo sapiens, Harmonizome dataset Pathway Commons Protein-Protein Interactions

potassium channel, voltage gated subfamily E regulatory beta subunit 2. Voltage-gated potassium (Kv) channels represent the most complex class of voltage-gated ion channels from both functional and structural standpoints. Their diverse functions include regulating neurotransmitter release, heart rate, insulin secretion, neuronal excitability, epithelial electrolyte transport, smooth muscle contraction, and cell volume. This gene encodes a member of the potassium channel, voltage-gated, isk-related subfamily. This member is a small integral membrane subunit that assembles with the KCNH2 gene product, a pore-forming protein, to alter its function. This gene is expressed in heart and muscle and the gene mutations are associated with cardiac arrhythmia. [provided by RefSeq, Jul 2008] (NCBI Entrez Gene Database, 9992)

Link: http://www.ncbi.nlm.nih.gov/gene/9992
Set type: interacting protein
Association: protein-protein associations from low-throughput or high-throughput protein-protein interaction data
Measurement: association by data aggregation

Genes (3):
KCNH2 ATP4A KCNQ1
